Organism: Candida parapsilosis CDC317
Source: Gene Ontology annotations
Aspect: biological process
Evidence codes: IEA electronic annotation

Genes annotated directly: acts upstream of or within, IEA (7):
- CMK2 (calmodulin-dependent protein kinase)
- PPH21 (phosphoprotein phosphatase 2A catalytic subunit)
- TOR1 (phosphatidylinositol kinase-related protein kinase)
- HOG1 (mitogen-activated protein kinase)
- RCK2 (serine/threonine protein kinase)
- CDC55 (protein phosphatase 2A regulatory subunit)
- CDC14 (phosphoprotein phosphatase)

Further genes annotated to more specific terms (12):
- BMH1 (14-3-3 family protein)
- CDC6 (AAA family ATPase)
- CPAR2_407680 (protein kinase activating protein)
- CPAR2_603660 (uncharacterized protein)
- DBF2 (serine/threonine-protein kinase)
- DDC1 (Ddc1p)
- GIN4 (protein kinase)
- HTA2 (histone H2A)
- MEC1 (protein kinase)
- ORC1 (origin recognition complex subunit 1)
- RAD53 (serine/threonine/tyrosine protein kinase)
- RFC2 (replication factor C subunit 2)

GO term: negative regulation of G2/M transition of mitotic cell cycle
Any signaling pathway that decreases or inhibits the activity of a cell cycle cyclin-dependent protein kinase to modulate the switch from G2 phase to M phase of the mitotic cell cycle.
Identifier: GO:0010972
Synonyms: negative regulation of mitotic entry
Parent terms: is a regulation of G2/M transition of mitotic cell cycle; is a negative regulation of mitotic cell cycle phase transition; is a negative regulation of cell cycle G2/M phase transition
Regulates: negatively regulates G2/M transition of mitotic cell cycle
Child terms with annotated genes: mitotic G2 cell size control checkpoint signaling (1); mitotic G2/M transition checkpoint (10); mitotic cytokinesis checkpoint signaling (3)
